PMC10291819-13287 2023 3380 MOESM9 ESM.pdf-21-MSX2 MSX2
Homo sapiens, Enrichr library Rummagene transcription factors

Study: PMC10291819
Set type: gene sets mined from supplementary tables of open-access papers
Resource: https://rummagene.com/

Genes (45):
AASS, ACACA, ACSL3, ADCY7, AFAP1, AKAP7, AP1AR, CHN1, DBF4, ECI1, EDEM1, EFR3A, ENC1, FLRT1, GGT1, GGT2P, GGT3P, GGTLC1, GGTLC2, GGTLC3, GPX7, HSPA13, IDH1, KIFC3, L3MBTL3,
LSS, ME1, MEIS2, MID2, NOTCH1, PGM2, PLK3, PMAIP1, RAC2, RNF187, SH3KBP1, SHANK3, SLC45A3, SLF1, SNX24, TBC1D31, TCEA1, TRIM2, WDR4, ZBTB38
